CALU-1
Homo sapiens, Harmonizome dataset Klijn et al., Nat. Biotechnol., 2015 Cell Line Gene Expression Profiles

Set type: cell line
Association: gene-cell line associations by differential expression of gene across cell lines
Measurement: gene expression by RNA-seq

High expression (477):
CDCA3, BTBD6, LRRFIP2, KIRREL3, DPP9-AS1, DPP9, C1orf53, TMEM43, COPS7A, ROR1, TSR3, BTD, PORCN, C19orf53, FOXN3-AS1, PITPNM3, GADD45B, CHMP6, PPP1R14B, MRPL54, RGMB, GAS6, NR1D2, MEX3D, FTSJ1,
AP5S1, COL1A1, GLB1, MIR762, RAPH1, FAM86FP, SERPINE1, RGMB-AS1, EPG5, RAB11FIP5, MELTF-AS1, CIDECP1, NXT1, SH3BGRL3, MIR4743, B4GALT2, CCDC85B, MARCHF3, LARP6, LOX, TNFRSF12A, RNF24, SEMA7A, AFG2A, GPX4,
FJX1, MELTF, PODNL1, LOC100507424, CTIF, ARAF, RPL13AP20, DYRK4, KLF2, MICAL2, AP1M1, RNF181, MICOS13, CCDC85C, CCN1, CDH4, CENPB, STPG1, SYT15, UXT-AS1, CCDC80, TUBA1C, ANKRD9, UBE2E3, UXT,
MXRA8, MIEF2, ZNF185, TAF10, CREB3L1, NDUFB7, MATN2, CD151, GADD45GIP1, EIF6, POLR2L, POLE4, RNASEH2A, TBC1D2, TUBB6, TGFB2, HCFC1R1, IFI27L2, C1orf122, MRPL17, RHNO1, BIRC5, E2F7, TCF19, NHERF2,
OGG1, NTMT1, TRIP10, ITFG2, EMG1, PEAR1, NT5E, RPSA, VPS25, ZHX3, TCHP, POMZP3, APMAP, PAM16, F3, ECE1, GPX1, ELOVL1, HEBP1, CSF1, GET3, SF3B5, PEF1, MRPL14, FAM167A,
VAMP3, DVL1, FSTL3, LHB, ZNF664-FAM101A, DTYMK, TRAPPC5, RTN4, ARL16, BCL7C, EVI5L, FOXM1, ISCA2, ABHD12, IDUA, MRPL20, QSOX1, FOXJ2, LINC00667, MOK, PRSS23, MAGOHB, CMC1, CENPI, PRKCZ,
SPC24, RHEB, PLPP3, CDCA4, ERI3, SHBG, SEC13, DUSP14, NDUFA11, IGFBP7, AXL, BATF3, ARL2, ZNF593, MEA1, GOLT1B, ANAPC11, MALT1, BORCS8, FN3KRP, SCG5, CTSD, ELOB, GNA11, ASB1,
MAP3K3, PDE6D, MMP24, PHPT1, TXNL4A, UBE2A, MRTO4, UQCC2, SUV39H1, SMAD7, LOC100133091, CCNQ, HYI, GLTP, MIR4435-2HG, TNXB, EMC1, TMUB2, NKX3-1, SKA1, PALM2AKAP2, CPED1, FLNC, FGD5-AS1, MAPKAP1,
C12orf57, GPR176, DRAP1, PBX3, ANKRD13A, HIRIP3, PEX10, SMPD1, PDZD11, SLC16A3, WDR13, OXSR1, SERTAD2, SLC66A2, GCNT1, ADGRE5, TSSC4, TAGLN2, HRH1, KRT10-AS1, MRPL52, AOX1, NANS, PTPRM, TBC1D5,
NCAPD2, MYD88, DOK1, RIC8A, PXDC1, TTLL11, SIVA1, NEK7, MRI1, C4A, SUMF1, CHID1, IGFBP4, ARL2-SNX15, C4B_2, CAVIN1, COL5A1, TAS2R20, TMEM14B, PRKCA, C4B, HEG1, TMEM203, DPYD, MUL1,
ADPRS, ACOT9, YBX3P1, RBFA, PAGR1, COPS9, MRPL51, TIMM10, CLCF1, ITGA3, DTD1, MBD3, ZDHHC14, MIR4754, PLP2, CPOX, CLIC4, DAP, PXMP2, FAM229B, NDUFAF8, SPIRE1, NXN, ADISSP, LSM10,
ARL6IP6, LPIN2, BOK, DYSF, PHF19, TLCD3A, TNFRSF1A, SLC10A3, SLC2A4RG, LDLRAD2, TULP3, APEX2, VTN, ATG7, CLMB, CRIM1, GNA12, MSANTD3, NEDD8-MDP1, BCL7B, RBM3, SNHG28, RTL8B, TFE3, COL6A1,
MBOAT2, OGFOD3, UBL5, RNF26, TNFRSF11A, CORO1C, BICD1, SSC5D, POFUT1, PLEKHG4, LOC100505549, PCDHB9, POLDIP2, SERPINB8, CD274, ADAMTS6, NFIC, TMEM222, ARL6IP4, DMAP1, LINC02901, BOLA3, APOLD1, NCF2, MIR4745,
RCN1, EPHB2, RECQL, RAD51AP1, TMEM158, TMX3, CARD19, MED19, PGRMC2, GADD45A, MAP7D3, POC1A, ATP1A3, MECR, CTSZ, SMURF2, SYDE1, COL6A2, DDX47, KDSR, RAD23A, LRRC8C, HACL2, YARS2, DCLRE1B,
EHD2, RASAL2-AS1, SLC22A4, SLC39A13, ST7L, RAF1, CAMK2N2, ALG1, NIPAL3, LOC654342, NT5C1B, CAV1, ESAM, SNRPC, BABAM1, MIR1825, NABP2, ABLIM3, JUN, ARHGEF26, CCN2, YRDC, TIMM21, PIN1, PODXL,
MAP2K2, OGFRL1, LOC100268168, HSPG2, LOC100506870, NEDD8, COX7A2, KRT7, SNORA70, ABI3BP, TMSB4X, NIBAN2, STC2, TRAM2, TRIO, TSTD3P, EVA1B, TUBA1B, TMEM11, ZDHHC18, MKRN2, ATP8B1, CFB, BDNF, KIF4B,
FAM53A, MIR4746, CNN1, WNT5B, MXRA7, MYBL1, ERV3-1, C1R, MAGI2, FAM174C, BMERB1, HIC1, YIF1B, S100A2, LOC100506499, WDR1, ELK1, SCARNA10, COA8, DLGAP4, ALG10, CTSB, ARPC4, LRRC37A3, BDNF-AS,
MGST1, NEXN, ANKRD28, HIVEP3, ST3GAL3, MAN2B2, TRAPPC1, ARL4A, FOSL1, CCNH, TSPAN5, PFN4, RAD18, LOC100506325, C2CD5, TADA3, M6PR, WBP11, PPDPF, VASN, GNPTG, EDEM2, ZFAND2B, ERAL1, NCEH1,
CYP2U1, RTL8C, PMP22, TINF2, UTRN, DNAJC25-GNG10, NEXN-AS1, KCTD5, NICOL1, MIR23AHG, C12orf43, RAB5A, SDF2, PHC1, MT-TN, TMED1, FAM3A, USP5, SNAPIN, NEDD4L, LOC124685, FIBP, CNIH3, SMS, HOMER3,
BIRC2, NAGPA

Low expression (684):
FRAT1, ATPAF2, N4BP2L2, PAIP2, KBTBD6, GPC2, GCLC, MTMR6, PAN3, MEGF11, COG3, LRRC28, PRR5, SMPD5, RFTN2, COG6, CCER2, USPL1, POLR1D, INTS6, NUP58, INTS8, RBAK, PDP2, FBXO41,
TNKS2, RNF6, ZHX1-C8orf76, HMGB1, ZNF695, SUCLA2, KBTBD7, NPL, SNX10, SNORD89, LOC400099, GTF3A, MYNN, C8orf76, SUGT1, SNORA50A, SLC45A4, TLL2, VIRMA, DCUN1D1, PTP4A3, PDS5B, TP53, IFT88, TRIM13,
VPS36, SPATA2L, KCTD15, ZNF623, KCNRG, ANKRD46, TBX10, NMD3, H2BC7, GP6, IREB2, ZNF670-ZNF695, RBM12B, ZDHHC20, PPM1N, EIF5A2, MIER3, INTS6-AS1, ZMYM5, RMND5A, PPFIBP2, H2BC8, SUPT20H, DCAF13P3, PSPC1,
PPFIA3, CFAP298, CDK8, MTIF3, HOXA-AS3, ZMYM2, HMGCS1, NDRG2, ZBTB32, VWA8, BRWD1, JAKMIP3, ZSCAN29, TOP1MT, RHOU, MROH6, TDRD3, CHST6, DLGAP3, RASGRP1, CAGE1, ZNF252P-AS1, RBAK-RBAKDN, LNX2, TSPAN33,
TMEM253, TNRC6B, FP6628, R3HCC1L, ALG5, GUSBP2, PRR15L, CLPX, MED4, PODXL2, PRXL2A, DNAJA2, UFM1, SNORA27, C1orf54, GPALPP1, CYRIB, TRMT10C, CRKL, PROSER1, GATM, NUDT7, UTP14C, MTRF1, URB1-DT,
AP1G1, ALAS1, MAPK15, RRM2B, SCD, USP8, HSPH1, CDNF, ATAD2B, SQLE, H2AC13, ZC3H13, SLC51A, RHPN1-AS1, BAIAP2L2, YTHDF3, AK7, OSR2, ALG11, FRAT2, ZNF696, LINC00999, AAGAB, HMGCR, IDI1,
ZNF780A, SNX4, ZNF641, PPARGC1B, SETDB2, SLC25A15, LOC400927, N4BP3, DHRS12, ACADS, GDPGP1, IKZF5, UBR5, BBS4, LOC100507291, RNF122, TMPRSS6, PHF20L1, DNAJC3-DT, KDM7A, PAXBP1, MICU2, FAM91A1, FEM1B, SAP18,
ZNF143, TOPORS, TPTE2P5, TACR2, EMC2, CACNA2D2, RC3H1, PRSS54, ELL3, POMP, ST13, RB1CC1, TMEM135, NUFIP1, ATOSA, SEMA4D, HOXA3, SLC29A3, TGS1, MYH10, ANXA9, RFC3, PMS2, MORC3, ZNF7,
MIPEP, CEBPZOS, SIM2, FUT2BP, RAB11FIP4, LPAR6, RSRC1, MAPT, ARIH1, H2BC13, PSPN, UTP23, XPO4, CD37, NKD2, ATP6V1A, ZNF805, EIF4EBP2, SCAMP5, DHTKD1, N4BP2L2-IT2, BLOC1S2, TRPM7, ZNF92, LRP3,
ZNF707, CLK3, HOXC6, NOXRED1, EXOSC8, NAA16, SNRK, ELF1, STON2, RYBP, SLC15A2, RLF, AIFM3, EIF3E, AZIN1, DNAH12, POFUT3, CKAP2, CCT8, ACAP2, SEC24C, IDE, TPT1, ECD, PRUNE1,
ATP6V1C1, PRR14L, CEBPZ, NUDT15, GRIN1, MIR4712, GTF2E1, PRKD2, DSCC1, ZNF654, RIMKLA, VCPIP1, MRPS31, TOB2, PREX1, FBXO46, BTG2, SLC5A4, TERF1, RIMS3, TAF2, MPHOSPH8, NDUFS1, IDH2, RAPGEF5,
SMC1B, HLCS, REEP1, CMBL, BAHD1, AKAP11, CIPC, MRPL42P5, ZNF875, RCBTB1, MIR621, ZNF652, RBM12B-AS1, NHLRC3, CCDC13, RBM20, MCF2L, ETFA, KLHL24, MIR4720, PTCD3, SHOX2, TMEM268, LOC100130987, HELB,
NEK3, GTF3C3, DDIT4, CFAP263, FASN, FREY1, BTAF1, ZNF638, DCP2, ZNF219, TRAPPC9, CELA2B, BNIPL, GNRH2, GAN, LINC00539, SBNO1, SWT1, ANKRD6, VCP, LRRC37A6P, FGF11, RCHY1, CARMIL2, SYCP2,
LOC653712, IST1, SPICE1, ARHGAP44, NFX1, SIDT1, LDLRAD4, HTR2B, WAPL, PPP1R16A, SCARNA15, PLEKHH1, GPAT2, GPI, PDCD4, ADGRG4, KCNIP2-AS1, IDI2-AS1, THAP9, ASB7, FNDC3A, PPP1R10, RFX3, LAMB2P1, KIAA0040,
DCAF12, MTMR3, SPTY2D1, AGL, CNOT1, SNX27, SULF2, VPS35, DENND11, SHF, GFOD2, RNF139, TLR9, MDM2, ZCCHC10, CACNA1I, ZBTB40, PRDM15, RMP64, TTN-AS1, FAM186B, DYRK1A, UQCRB, EIF3H, EFNA3,
ZBTB41, VDAC3, HELZ, LOC389831, WWOX, LOC100133286, CHST5, TEX19, ZNF778, DDX17, XPNPEP3, OLMALINC, PAPOLG, SULT2B1, POU2F1, DCP1A, PDE7A, KMT5B, DCLRE1A, RSL24D1, TSNAX, CCDC126, PDE3B, ZNF460, UBXN2B,
CCNP, CPAP, URAHP, ARHGAP4, CYB5R2, C10orf95-AS1, CCNJ, ADM5, STK26, MARVELD3, ZNF189, FDFT1, COPS5, SREBF2, ZBTB10, PLA2G6, RASA4CP, CSNK1G1, ASCC1, SUPT5H, SOCS7, TDG, LOC339666, RFX7, WNK2,
GLB1L2, RAD21, ZNF211, DLEU2, PTENP1, RDH13, PANK3, CBR1, EFNA1, ZNF587B, BEGAIN, DRC4, SYNGR1, PCSK6, LOC732360, AP3M1, TBC1D31, ZNF224, PTGR2, COX15, PEX6, PCMTD1, ZNF589, ADGRL1, CSPP1,
TCF20, SHOC2, OPA1, TMF1, CCNG1, EXOC6, ALOX12B, UBN2, MFN1, MFAP1, FAM217B, ANXA2R, PIK3AP1, PPP6R3, STAU2, ACSBG1, NUP210, ZNF678, DCAF5, COPS2, MIR9-3HG, DNAAF3, ZNF786, FCGBP, DRC1,
ATAD1, ZNF614, PSMA4, IQCH, TM2D3, TXNL4B, ETV3, ERO1B, SUGT1P3, GTF2F2, PPP1CB, MYADM, C10orf95, CTCF, PRODH, EMID1, EAF2, UBE2D1, CDHR2, TOB1-AS1, ZC3H3, KDM6B, ITPKB, MTDH, LOC100379224,
HSPA4, SLC7A5, TTI2, HYCC2, ATP2A3, ZNF507, RNF44, RBAKDN, TMEM81, BMP8B, LOC728323, ZNF398, ATE1, HMG20A, FZD3, DLL3, LYPLA1, CDC42SE1, EBLN3P, EPB41, PPP4R3B, ZNF770, CA14, MAK16, SEPTIN3,
RPL3, CACUL1, MALINC1, APPL1, CCNB3, RPP25, THSD1P1, SCARB1, N4BP2L1, ARID2, SRCIN1, STX6, DCAF13, PLEKHG1, PPP1R2, RSPO1, CCDC120, NBN, C2orf72, GHITM, LOC645405, ZBED4, BRCA2, ZFP14, SETD6,
DBNDD1, PAN3-AS1, NUDT13, PARG, SNHG21, PPA1, LOC100507577, SP1, SLC25A36, MIR570, MYCL, EBAG9, CYSTM1, GRIN2D, SEPHS2, MLYCD, TMEM86A, DDX50, LONRF1, GSR, RASAL1, USP50, CHDH, ZNF518A, FBXO16,
RMDN1, VILL, SREBF1, MISFA, MARCKSL1, TFAM, DLK2, ZSCAN12P1, KPNA3, ZKSCAN1, LOC100507373, ARAP1, LOC283922, GNAO1, ZNF774, TMEM68, BSN, DIS3, DIP2B, GGACT, NBEAL2, KLHL8, ARVCF, NCOA2, PRDM10-DT,
RHOV, LCA5L, INO80D, ZNF74, RIDA, TMEM102, NSMCE2, FBXO38, RBM27, MIR600, PTCH2, NAE1, TBL1XR1, DERL1, NYNRIN, TIAM1, BLOC1S6, RREB1, IL12RB2, GART, NUDT21, GALK2, SLC37A1, QARS, PEX2,
UQCRBP1, DENND4C, DYDC2, YPEL2, LOC100134368, TMEM170A, TTC39A, ACBD3, UBAP1L, FAHD2CP, ZHX1, LINC01521, ZNF235, HYAL1, ESD, CRACD, SMIM45, HNRNPA1L2, LONP2, SF3B1, SPACDR, SGSM3, FAM8A1, SOS1-IT1, THNSL1,
SERP1, RNF111, RBM15, LSM14A, AVL9, HNRNPF, TRMT10B, MYSM1, INSIG1, PPP4R2, HIPK3, REL, POLR3A, ARID4B, WASHC5, LRRC8B, CDADC1, PLEKHA1, LRRC74BNL, WASH2P, COQ8B, ARMC1, HIC2, NCKAP1L, SNORA31,
NR4A1, GDPD5, FXYD3, ZNF230, UBE2V2, GJD3, ZBTB11, NEK4, CACNB3
